Organism: Homo sapiens
Source: CellMarker 2.0
Tissue: Acinus
Condition: normal

Marker genes (1):
- PRSS1 (serine protease 1): experiment (PMID 32094658)

Cell type: Acinar cell, Acinus
Cell Ontology: CL:0000622
Papers: Targeting the cytoskeleton to direct pancreatic differentiation of human pluripotent stem cells. Nature biotechnology 2020 (PMID 32094658)
